Relations of Homo sapiens DCAF4L1 in curated interaction databases, through Pathway Commons

DCAF4L1 interacts with BAG5 (BioGRID) [PMID 33961781]; CCT2 (BioGRID) [PMID 33961781]; CCT3 (BioGRID) [PMID 33961781]; CCT4 (BioGRID) [PMID 33961781]; CCT5 (BioGRID) [PMID 33961781]; CCT6A (BioGRID) [PMID 33961781]; CCT6B (BioGRID) [PMID 33961781]; CCT7 (BioGRID) [PMID 33961781]; CCT8 (BioGRID) [PMID 33961781]; COPS5 (IntAct/BioGRID) [PMID 21145461]; COPS6 (IntAct/BioGRID) [PMID 21145461]; CUL4A (IntAct/BioGRID) [PMID 21145461, 26186194, 28514442, 33961781]; CUL4B (IntAct/BioGRID) [PMID 28514442, 31973889, 33961781]; DDA1 (BioGRID) [PMID 33961781]; DDB1 (BioGRID) [PMID 33961781]; HSPD1 (BioGRID) [PMID 33961781]; LONP1 (BioGRID) [PMID 33961781]; PDRG1 (BioGRID) [PMID 33961781]; PFDN6 (BioGRID) [PMID 33961781]; RNF208 (BioGRID) [PMID 31862882]; SNRPA1 (IntAct/BioGRID) [PMID 30021884]; TCP1 (BioGRID) [PMID 33961781].